Relations of Homo sapiens GGPS1 in MSigDB transcription factor motif sets, through Pathway Commons

GGPS1 has its expression controlled by ATF3; CEBPD; CREB1; FOXN1; FOXO4; HMX1; RXRB; SRY.